GO term: negative regulation of calcium import into the mitochondrion
Species: Sus scrofa
Database: Gene Ontology annotations
Description: Any process that stops, prevents or reduces the frequency, rate or extent of calcium ion import into the mitochondrion.
Identifier: GO:0110099
Parent terms: is a regulation of calcium import into the mitochondrion; is a negative regulation of calcium ion transmembrane transport
Regulates: negatively regulates calcium import into the mitochondrion
Aspect: biological process
Evidence codes: IEA electronic annotation

Genes annotated directly (2):
- MCUB (mitochondrial calcium uniporter dominant negative subunit beta): involved in, IEA
- UCP2 (uncoupling protein 2): involved in, IEA
